GO term: zinc ion transmembrane transporter activity
Species: Candidozyma auris
Database: Gene Ontology annotations
Description: Enables the transfer of zinc (Zn) ions from one side of a membrane to the other.
Identifier: GO:0005385
Parent terms: is a transition metal ion transmembrane transporter activity
Child terms with annotated genes: high-affinity zinc transmembrane transporter activity (1)
Aspect: molecular function
Evidence codes: IEA electronic annotation

Genes annotated directly: enables, IEA (4):
B9J08_003341, B9J08_003657, CJI97_003416, CJI97_003732
